absent thumb
Homo sapiens, Harmonizome dataset HPO Gene-Disease Associations

Absent thumb, i.e., the absence of both phalanges of a thumb and the associated soft tissues. (Human Phenotype Ontology, HP_0009777)

Link: http://compbio.charite.de/hpoweb/showterm?id=HP:0009777
Set type: phenotype
Association: gene-phenotype associations by mapping disease genes to disease phenotypes
Measurement: association by data aggregation

Genes (18):
ERCC4, FANCA, FANCB, FANCC, FANCD2, FANCE, FIG4, PTEN, RAD51C, RECQL4, RIPK4, RPL26, RPS19, SALL4, SF3B4, SLX4, TBX5, ZBTB16
